GO term: lipid droplet
Species: Gallus gallus
Database: Gene Ontology annotations
Description: An intracellular non-membrane-bounded organelle comprising a matrix of coalesced lipids surrounded by a phospholipid monolayer. May include associated proteins.
Identifier: GO:0005811
Synonyms: adiposome; lipid body; lipid particle
Parent terms: is a intracellular membraneless organelle
Aspect: cellular component
Evidence codes: IBA biological aspect of ancestor; IEA electronic annotation; ISS sequence or structural similarity

Genes annotated directly (10):
- OSBPL2 (oxysterol binding protein like 2): colocalizes with, IEA
- DHRSX (dehydrogenase/reductase X): is active in, IEA | located in, IEA
- CIDEC (cell death inducing DFFA like effector c): is active in, IBA; IEA
- AQP7 (aquaporin 7): colocalizes with, IEA
- CIDEA (cell death-inducing DFFA-like effector a): colocalizes with, IEA | is active in, IBA | located in, IEA
- LDAH (lipid droplet associated hydrolase): is active in, IBA | located in, IEA; ISS; ISS (exists during response to oleic acid)
- PRPF19 (pre-mRNA processing factor 19): located in, ISS; IEA
- DGAT2 (diacylglycerol O-acyltransferase 2): colocalizes with, IEA | located in, IEA
- MGLL (monoglyceride lipase): is active in, IEA
- FABP4 (fatty acid binding protein 4): is active in, IEA

Genes annotated directly: located in, IEA (27):
- RAP1B (RAP1B, member of RAS oncogene family)
- VPS13A (vacuolar protein sorting 13 homolog A)
- RAB18L (ras-related protein Rab-18-B-like)
- DLC1 (DLC1 Rho GTPase activating protein)
- SPG20 (spastic paraplegia 20 (Troyer syndrome))
- TMEM159 (transmembrane protein 159)
- GAPDH (glyceraldehyde-3-phosphate dehydrogenase)
- STARD13 (StAR related lipid transfer domain containing 13)
- TRAF6 (TNF receptor associated factor 6)
- FAF2 (Fas associated factor family member 2)
- PNPLA7 (patatin like phospholipase domain containing 7)
- RBP1 (retinol binding protein 1)
- VPS13C (vacuolar protein sorting 13 homolog C)
- UBE2G2 (ubiquitin conjugating enzyme E2 G2)
- LPCAT1 (lysophosphatidylcholine acyltransferase 1)
- LIPE (lipase E, hormone sensitive type)
- METTL7A (methyltransferase like 7A)
- CAPNS2 (calpain small subunit 2)
- A0A8V0YFA7
- RNF213 (ring finger protein 213)
- AUP1 (AUP1 lipid droplet regulating VLDL assembly factor)
- SMPD1 (sphingomyelin phosphodiesterase 1)
- RSAD2 (radical S-adenosyl methionine domain containing 2)
- LMLN (leishmanolysin like peptidase)
- GBF1 (golgi brefeldin A resistant guanine nucleotide exchange factor 1)
- NSDHL (NAD(P) dependent steroid dehydrogenase-like)
- RAB5C (RAB5C, member RAS oncogene family)

Genes annotated directly: is active in, IBA | located in, IEA (16):
A0A8V1A4S8, ABHD4, ACSL3, ACSL4, HSD17B11, HSD17B13, LMBR1, PLIN1, PLIN2, PLIN3, PLIN4, PLIN5, PNPLA2, RDH10, SCCPDH, ZFYVE1

Genes annotated directly: located in, IEA; ISS (4):
TAOK3, APOB, AIFM2, RAB18

Genes annotated directly: is active in, IBA (5):
PNPLA1, SDR16C6, PNPLA1L, SDR16C5, DHRS3
